Organism: Danio rerio
Source: Gene Ontology annotations
Aspect: cellular component
Evidence codes: IBA biological aspect of ancestor; IEA electronic annotation; IPI physical interaction; ISS sequence or structural similarity

Genes annotated directly (7):
- akap13b (A-kinase anchoring protein 13b): colocalizes with, IBA
- catip (ciliogenesis associated TTC17 interacting protein): located in, ISS
- mylk3 (myosin light chain kinase 3): colocalizes with, IBA
- pdlim7 (PDZ and LIM domain 7): located in, IPI with tbx5a PMID:19895804
- tbx5a (T-box transcription factor 5a): located in, IPI with pdlim7 PMID:19895804
- tpma (alpha-tropomyosin): located in, ISS
- ttc17 (tetratricopeptide repeat domain 17): is active in, IBA | located in, ISS

Genes annotated directly: is active in, IBA (29):
synpo2lb, triobpa, synpo2b, actb2, myo5ab, tagln, arhgap21b, scin, flii, cnn1b, filip1l, scinlb, fscn1b, myo1ca, vill, limd2, cnn2, myo1d, luzp1, myo1f, gsna, myo1g, myo1ha, myoz1b, si:dkey-82f1.1,
synpo2a, cttnbp2nla, lima1b, myo5c

Genes annotated directly: located in, IEA (19):
vaspb limch1a ppp1r9bb limch1b dbn1 dst ppp1r9a ppp1r9ba ppp1r9alb myh14 abl1 peak1 ctnna1 abl2 myo5aa ppp1r9ala triobpb lmo7a ttn.1

Genes annotated directly: is active in, IBA | located in, IEA (5):
mpripa, mpripb, myo5b, myo6a, myo6b

Further genes annotated to more specific terms (208):
abi1a abi1b abi2a abi2b abi3a abi3b abitram actr2a actr2b adgrv1 afap1 afap1l1a afap1l1b aif1l amotl2a amotl2b anln antxr1a antxr1b antxr1c antxr1d asap1a baiap2a baiap2b bloc1s6
capzb ccdc102a cd44a cd44b cdc42bpab cdh1 cgna cgnb cgnl1 cib2 cisha cmlc1 coro1ca coro1cb coro2aa coro6 ctnnb1 cttn daam1b dbnlb dctn2 dctn4 dctn6 diaph2 dixdc1b
dnm1b dnm3a enah enpp7.1 enpp7.2 espn espnla espnlb evla evlb farp1 fermt2 fhdc2 fhl3a fhl3b fmn1 fmn2a fmn2b fscn2a gap43 gas2l1 gas2l2 gas2l3 hip1 hip1rb
igf2bp1 inppl1a inppl1b lcp1 llgl1 llgl2 lmod1a lmod2a lmod2b lmod3 mlpha mlphb msna msnb mtm1 myh10 myh11a myh11b myh7 myh7ba myh7bb myh7l myh9a myh9b myha
myhb myhz1.1 myhz1.1l myhz1.2 myhz1.3 myl1 myo10 myo10l1 myo10l3 myo15aa myo15ab myo15b myo16 myo18aa myo18ab myo18b myo19 myo1b myo1cb myo1ea myo1hb myo3a myo3b myo7aa myo7ab
myo7ba myo7bb myo9aa myo9ab myo9b myo9bl myripa myripb nav3 ngdn nherf1b osbpl3a osbpl3b otop1 palld palm1a palm1b pcdh15a pcdh15b pdlim2 pdlim3b pdzd7b pleca pls1 pls3
prom1a prom1b rflnb ripor2 rtkna rtknb samd14 sh3gl1a sh3gl1b sh3pxd2aa sh3pxd2b shroom1 shroom2a shroom4 shtn1 si:ch211-176g13.8 si:ch211-195o20.7 si:ch211-218o21.4 si:ch211-236d3.4 si:dkey-197j19.6 si:dkey-238i5.2 si:dkey-40c11.2 slc7a11 specc1 specc1la
specc1lb sptan1 sptb sptbn1 sptbn2 sptbn4b tenm2a tenm2b tnnc2.1 tnni1a tnni1c tnni1d tnni2a.1 tnni2a.2 tnni2a.4 tnni2b.1 tnni4a tnni4b.1 tnnt2b tnnt2e tnnt3a tnnt3b tpm3 tspeara tspearb
twf2b whrna xirp1 xirp2a zgc:153867 zgc:158689 zgc:66156 zyx

GO term: actin cytoskeleton
The part of the cytoskeleton (the internal framework of a cell) composed of actin and associated proteins. Includes actin cytoskeleton-associated complexes.
Identifier: GO:0015629
Parent terms: is a cytoskeleton
Child terms with annotated genes: striated muscle thin filament (18); dynactin complex (3); actin filament (29); Arp2/3 protein complex (2); F-actin capping protein complex (1); myosin complex (60); cortical actin cytoskeleton (29); actin filament bundle (28); actomyosin (25); actin-based cell projection (92)
